Halococcus dombrowskii: curated Gene Ontology annotations
Source: UniProt-GOA
Evidence codes: ISS sequence or structural similarity

proteasome core complex, alpha-subunit complex (cellular component, GO:0019773)
- P84799 (Proteasome subunit alpha): part of, ISS
